Organism: Danio rerio
Source: Alliance of Genome Resources curated wild-type expression
Aspect: zebrafish anatomy

Genes expressed here (4):
- cubn (cubilin (intrinsic factor-cobalamin receptor)): (Larval:Day 5, RNA in situ) PMID:31474562
- dab2 (DAB adaptor protein 2): (Larval:Day 5, RNA in situ) PMID:31474562
- amn (amnion associated transmembrane protein): (Larval:Day 5, RNA in situ) PMID:31474562
- tpte (transmembrane phosphatase with tensin homology): (Larval:Days 7-13, immunohistochemistry) PMID:36088390

Structure: lysosome-rich enterocyte
Enterocytes that possess a large supranuclear vacuolar system that preferentially internalize dietary protein via receptor-mediated and fluid-phase endocytosis for intracellular digestion and trans-cellular transport. In zebrafish these cells are located in the posterior region of the mid intestine throughout life. In mammals they are found in the ileum pre-weaning and later are replaced by mature enterocytes .
Identifier: ZFA:0005942
Parent terms: is a enterocyte
